Organism: Homo sapiens
Source: KEA3, BioGRID 2021 library
Content: binding partners from BioGRID

Interacting proteins (25):
PRNP, MFF, CENPU, POU2F1, PTPRC, PPM1A, SIAH2, RRM2, HIF1A, CDC25C, AURKA, SNCA, SLX4, TRIP13, CHEK2, BUB1B, PLK1, TP53, TNS2, LSM5, SNCB, RNF141, BCL2L1, CIB1, RAD52

Kinase: PLK3 (polo like kinase 3)
